Organism: Macaca mulatta
Source: Gene Ontology annotations
Aspect: molecular function
Evidence codes: IEA electronic annotation

Genes annotated directly (1):
- TDP2: enables, IEA

Further genes annotated to more specific terms (1):
TDP1

GO term: tyrosyl-DNA phosphodiesterase activity
Catalysis of the hydrolysis of phosphotyrosyl groups formed as covalent intermediates (in DNA backbone breakage) between a DNA topoisomerase and DNA.
Identifier: GO:0070259
Parent terms: is a phosphoric diester hydrolase activity; is a catalytic activity, acting on DNA
Child terms with annotated genes: 3'-tyrosyl-DNA phosphodiesterase activity (1); 5'-tyrosyl-DNA phosphodiesterase activity (1)
